RP11-715J22.4
Homo sapiens, miEAA, NPInter mature

microRNAs (6):
- hsa-miR-129-2-3p
- hsa-miR-129-5p
- hsa-miR-1306-3p
- hsa-miR-145-3p
- hsa-miR-409-5p
- hsa-miR-665
